Organism: Pseudomonas aeruginosa PAO1
Source: Gene Ontology annotations
Aspect: biological process
Evidence codes: IBA biological aspect of ancestor; IDA direct assay; IEA electronic annotation

Genes annotated directly (4):
- argS (arginine--tRNA ligase): involved in, IBA
- frr (ribosome recycling factor): involved in, IDA PMID:9973356; IEA
- PA4746 (hypothetical protein): involved in, IBA
- PA5201 (hypothetical protein): involved in, IBA

Genes annotated directly: involved in, IEA (38):
def, gatA, gatB, gatC, glnS, PA3600, rplA, rplB, rplC, rplD, rplF, rplM, rplN, rplO, rplP, rplR, rplS, rplT, rplW, rpmB, rpmC, rpmF, rpmG, rpmH, rpsB,
rpsC, rpsD, rpsF, rpsH, rpsI, rpsJ, rpsM, rpsP, rpsQ, rpsR, rpsS, rpsT, rpsU

Genes annotated directly: involved in, IEA; IBA (23):
- rplI (50S ribosomal protein L9)
- rplE (50S ribosomal protein L5)
- rpmD (50S ribosomal protein L30)
- rpmI (50S ribosomal protein L35)
- rpmE (50S ribosomal protein L31)
- rpsL (30S ribosomal protein S12)
- rpmA (50S ribosomal protein L27)
- rplJ (50S ribosomal protein L10)
- rplU (50S ribosomal protein L21)
- rpsE (30S ribosomal protein S5)
- rpsK (30S ribosomal protein S11)
- rplK (50S ribosomal protein L11)
- rpsG (30S ribosomal protein S7)
- PA4671 (50S ribosomal protein L25/general stress protein Ctc)
- rplX (50S ribosomal protein L24)
- rpmJ1
- rpsO (30S ribosomal protein S15)
- rpsN (30S ribosomal protein S14)
- rplV (50S ribosomal protein L22)
- PA3601 (50S ribosomal protein L31 type B)
- rplQ (50S ribosomal protein L17)
- rpsA (30S ribosomal protein S1)
- rplL (50S ribosomal protein L7/L12)

Complexes and other annotated entities (2):
- PAO1 tRNA-Ser: involved in, IEA
- PAO1 tRNA-Val: involved in, IEA

Further genes annotated to more specific terms (46):
alaS, aspS, cysS, efp, fmt, fusA1, fusA2, gltX, glyQ, glyS, hemK, hisS, ileS, infA, infB, infC, lepA, leuS, lysS, metG, PA0868, PA2106, PA2179, PA3990, PA4672,
PA4724, PA4840, PA4939, PA5470, pheS, pheT, prfA, prfB, prfC, proS, selA, selB, serS, smpB, thrS, trpS, tsf, tufA, tyrS1, tyrS2, valS

GO term: translation
The cellular metabolic process in which a protein is formed, using the sequence of a mature mRNA or circRNA molecule to specify the sequence of amino acids in a polypeptide chain. Translation is mediated by the ribosome, and begins with the formation of a ternary complex between aminoacylated initiator methionine tRNA, GTP, and initiation factor 2, which subsequently associates with the small subunit of the ribosome and an mRNA or circRNA. Translation ends with the release of a polypeptide chain from the ribosome.
Identifier: GO:0006412
Synonyms: protein translation
Parent terms: is a macromolecule biosynthetic process; is a protein metabolic process; part of protein biosynthetic process
Child terms with annotated genes: cytoplasmic translation (8); translational initiation (5); translational elongation (12); translational termination (8); tRNA aminoacylation for protein translation (25)
